Phenotype: Recurrent protozoan infections
Species: Homo sapiens
Database: Human Phenotype Ontology gene annotations
Description: Increased susceptibility to protozoan infections as manifested by recurrent episodes of protozoan infection.
Identifier: HP:0005386
Parent terms: is a Recurrent infections
Child terms with annotated genes: Tegumentary leishmaniasis susceptibility (1)

Genes with this phenotype in their diseases (4):
- CIITA (class II major histocompatibility complex transactivator): MHC class II deficiency (OMIM:209920); Immunodeficiency by defective expression of MHC class II (ORPHA:572, frequent)
- RFXAP (regulatory factor X associated protein): Immunodeficiency by defective expression of MHC class II (ORPHA:572, frequent)
- RFXANK (regulatory factor X associated ankyrin containing protein): Immunodeficiency by defective expression of MHC class II (ORPHA:572, frequent)
- RFX5 (regulatory factor X5): Immunodeficiency by defective expression of MHC class II (ORPHA:572, frequent)

Further genes annotated to more specific terms (1):
IL12RB1
